Gene set: Acrodermatitis
Species: Homo sapiens
Database: Enrichr library Rare Diseases AutoRIF ARCHS4 Predictions
Set type: genes associated with a disease
Resource: https://amp.pharm.mssm.edu/geneshot/

Genes (200):
ABCC1, ABCD1, ACP2, ACSL1, ADORA2A, AMPD3, ANAPC2, ANXA11, AP5B1, AP5Z1, APH1A, ARAP1, ARHGAP31, ARHGEF11, ARHGEF2, BCL3, C1QA, C1QC, C2, CAPG, CCR1, CCR5, CCRL2, CD14, CD163,
CD274, CD4, CD40, CD68, CEBPB, CFB, CH507-9B2.1, CHMP4B, CLCN7, CREG1, CSF1R, CTDSP1, CTSA, CTSB, CTSD, CTSH, CTSL, CTSZ, CXCL16, CXCL3, CYP27A1, DHX58, DNM2, DPP7, DRAM1,
EFHD2, EHBP1L1, EHD1, EHD4, ELF4, ELL, EMILIN2, EPOP, FCGRT, FLII, FLVCR2, FOSL2, FTL, FURIN, GAA, GAK, GM2A, GNAI2, GPR84, GRAMD1A, GRINA, GRN, HCK, HELZ2, HEXB,
ICAM1, IER3, IFI30, IFNGR2, IL10RA, IL13RA1, IL1RN, INF2, IRAK2, ISY1-RAB43, KHNYN, KIAA2013, LACTB, LAMP1, LAP3, LGALS9, LILRB2, LILRB4, LRP10, MAN2B1, MAP2K3, MAP3K11, MAPKAPK2, METRNL, MGAT1,
MGAT4B, MINK1, MMP19, MMP9, MOGS, MSC, MYO9B, NAGLU, NECTIN2, NFKB1, NFKB2, NFKBIE, NINJ1, NUCB1, OGFR, OSCAR, PACSIN2, PARP10, PARP12, PFKFB3, PI4K2A, PIK3R5, PILRA, PIM3, PLAUR,
PLEKHM2, PLEKHO2, PNPLA6, PPARD, PPIF, PRKCD, PSAP, PTPN1, RAB20, RAB35, RAB5C, RAB7B, RAPGEF1, RELB, RIPK1, RNF19B, RPS6KA1, RXRA, SBNO2, SDF4, SEPTIN9, SH3BP1, SIGLEC1, SIGLEC9, SIRPA,
SLAMF7, SLC15A3, SLC16A3, SLC2A6, SLC38A10, SLC43A2, SLC43A3, SLC66A2, SOCS3, SPHK1, SPI1, SPSB1, SQOR, SQSTM1, SRC, SRXN1, STAT6, STK40, TAOK2, TAP1, TBC1D2B, TCIRG1, TFE3, TGOLN2, TICAM1,
TLR2, TMBIM1, TMEM127, TMEM63B, TNFAIP2, TNFRSF14, TNFRSF1A, TNFRSF1B, TNIP1, TOM1, TPCN1, TRAF1, TRIM25, TRIP10, TYMP, UNC93B1, UPF1, USF2, VAC14, VASP, WDR1, WDR81, ZC3H12A, ZDHHC5, ZNF710
